telomeric repeat DNA binding
Macaca mulatta, Gene Ontology annotations

Any molecular function by which a gene product interacts selectively and non-covalently with a telomeric DNA repeat sequence.

Identifier: GO:0042162
Synonyms: telomeric repeat binding
Parent terms: is a sequence-specific DNA binding
Child terms with annotated genes: double-stranded telomeric DNA binding (9); single-stranded telomeric DNA binding (13); telomeric G-quadruplex DNA binding (2)
Aspect: molecular function
Evidence codes: IBA biological aspect of ancestor; IEA electronic annotation

Genes annotated directly (6):
- XRCC5 (X-ray repair cross complementing 5): enables, IEA; IBA
- RPA2 (replication protein A2): enables, IBA
- SMG7 (SMG7 nonsense mediated mRNA decay factor): enables, IBA
- XRCC6 (X-ray repair cross complementing 6): enables, IEA; IBA
- TELO2 (telomere maintenance 2): enables, IBA
- TINF2 (TERF1 interacting nuclear factor 2): enables, IEA; IBA

Genes annotated directly: enables, IEA (13):
HMBOX1, HNRNPD, NUCLEOLIN, PIF1, POT1, SMG1, TERF1, TERF2, TERF2IP, TP53BP1, UPF1, UPF2, ZBTB10

Genes annotated directly: enables, IBA; IEA (8):
- ACD (ACD shelterin complex subunit and telomerase recruitment factor)
- CDK3 (cyclin dependent kinase 3)
- CTC1 (CST telomere replication complex component 1)
- F6YRS3
- SMG5 (SMG5 nonsense mediated mRNA decay factor)
- SMG6 (SMG6 nonsense mediated mRNA decay factor)
- STN1 (STN1 subunit of CST complex)
- UPF3A (UPF3A regulator of nonsense mediated mRNA decay)

Further genes annotated to more specific terms (11):
HNRNPA1 BLM RPA1 APEX1 HNRNPA2B1 ZBTB48 A0A1D5Q2R6 A0A5F7ZUD2 WRN NABP2 RAD50
